hydroquinone
Homo sapiens, DrugCentral

Targets (9):
- CA1 (carbonic anhydrase 1): pKi 4.97; enzyme
- CA12 (carbonic anhydrase 12): pKi 5.11; enzyme
- CA14 (carbonic anhydrase 14): pKi 4.38; enzyme
- CA2 (carbonic anhydrase 2): pKi 7.05; enzyme
- CA3 (carbonic anhydrase 3): pKi 5.09; enzyme
- CA4 (carbonic anhydrase 4): pKi 4.97; enzyme
- CA5A (carbonic anhydrase 5A): pKi 4.85; enzyme
- CA5B (carbonic anhydrase 5B): pKi 4.9; enzyme
- CA9 (carbonic anhydrase 9): pKi 4.49; enzyme
